Organism: Homo sapiens
Source: MSigDB 2026.2.Hs, GO biological process

Members (6):
AKR1C2, AKR1C3, ANKRD13C, PTGDR, PTGDR2, PTGFR

Gene list: GOBP_RESPONSE_TO_PROSTAGLANDIN_D
response to prostaglandin D
Exact source: GO:0071798
